# granulocyte migration

Organism: Gallus gallus
Source: Gene Ontology annotations
Aspect: biological process
Evidence codes: IEA electronic annotation

The movement of a granulocyte within or between different tissues and organs of the body.

Genes annotated directly (1):
- JAM3 (junctional adhesion molecule 3): involved in, IEA

Further genes annotated to more specific terms (32):
TSTD1 LGALS3 IL8L1 A0A8V0ZS95 EDN3 ANXA1 CCL30B EDN2 TGFB2 CCL31 CATH1 DPEP1 SYK CCL29 PECAM1 IRAK4 PIKFYVE A0A8V0XMR8 CCLI8 GBF1 EMP2 BSG JAGN1 CXCL13L3 IL8L2
IL17RC SCG2 DAPK2 CXCRL ITGB2 CXCL13 IL17RA

Identifier: GO:0097530
Parent terms: is a myeloid leukocyte migration
Child terms with annotated genes: granulocyte chemotaxis (27); eosinophil migration (6); neutrophil migration (24)
